Organism: Mus musculus
Source: Alliance of Genome Resources disease annotations
Evidence codes: IEA electronic annotation

Associated genes (1):
- Ccng1 (cyclin G1): implicated via orthology, IEA based on CCNG1 (Hsa)

Disease: localized osteosarcoma
An osteosarcoma that is confined to a specific site without evidence of spread to other anatomic sites.
Identifier: DOID:3356
Synonyms: localised osteogenic sarcoma; localised osteosarcoma; localized osteogenic sarcoma
Parent terms: is a osteosarcoma
